Pathway: PID_NETRIN_PATHWAY
Species: Rattus norvegicus
Database: MSigDB C2, Enrichment Map gene sets
Note: members projected from human orthologs

Genes (27):
- Bcar1 (BCAR1 scaffold protein, Cas family member)
- Camk2a (calcium/calmodulin-dependent protein kinase II alpha)
- Dapk1 (death associated protein kinase 1)
- Dcc (DCC netrin 1 receptor)
- Elmo1 (engulfment and cell motility 1)
- Fyn (FYN proto-oncogene, Src family tyrosine kinase)
- Map1b (microtubule-associated protein 1B)
- Map2k1 (mitogen activated protein kinase kinase 1)
- Map2k2 (mitogen activated protein kinase kinase 2)
- Mapk1 (mitogen activated protein kinase 1)
- Mapk3 (mitogen activated protein kinase 3)
- Myo10 (myosin X)
- Nck1 (NCK adaptor protein 1)
- Ntn1 (netrin 1)
- Pak1 (p21 (RAC1) activated kinase 1)
- Pik3r1 (phosphoinositide-3-kinase regulatory subunit 1)
- Pitpna (phosphatidylinositol transfer protein, alpha)
- Plcg1 (phospholipase C, gamma 1)
- Ptk2 (protein tyrosine kinase 2)
- Rac1 (Rac family small GTPase 1)
- Rhoa (ras homolog family member A)
- Src (SRC proto-oncogene, non-receptor tyrosine kinase)
- Trio (trio Rho guanine nucleotide exchange factor)
- Unc5a (unc-5 netrin receptor A)
- Unc5b (unc-5 netrin receptor B)
- Unc5c (unc-5 netrin receptor C)
- Yes1 (YES proto-oncogene 1, Src family tyrosine kinase)
